GOBP_TRANSCRIPTION_ELONGATION_BY_RNA_POLYMERASE_I
Mus musculus, MSigDB 2026.2.Mm, GO biological process

transcription elongation by RNA polymerase I

Exact source: GO:0006362

Members (18):
Polr1h, Ubtf, Polr1a, Polr1c, Polr2k, Polr2l, Polr1e, Polr2f, Gtf2h5, Polr2h, Polr1f, Ercc3, Polr1b, Ercc2, Polr1g, Polr2e, Ercc6, Polr1d
